Organism: Homo sapiens
Source: miEAA, miRTarBase mature

microRNAs (15):
hsa-miR-1250-3p hsa-miR-130a-5p hsa-miR-153-5p hsa-miR-23a-3p hsa-miR-23b-3p hsa-miR-23c hsa-miR-335-5p hsa-miR-3680-3p hsa-miR-4480 hsa-miR-450b-5p hsa-miR-507 hsa-miR-557 hsa-miR-579-3p hsa-miR-664b-3p hsa-miR-7849-3p

microRNA set: ACSS3
